# miR-222 in Exercise-Induced Cardiac Growth

Organism: Homo sapiens
Source: miEAA, miRPathDB WikiPathways mature

microRNAs (8):
hsa-miR-1260b, hsa-miR-181a-5p, hsa-miR-187-5p, hsa-miR-221-3p, hsa-miR-222-3p, hsa-miR-548v, hsa-miR-7-1-3p, hsa-miR-7-2-3p
